DNA Replication WP13
Saccharomyces cerevisiae, YeastEnrichr library WikiPathways 2018

Set type: genes taking part in a curated pathway

Genes (31):
- CDC45 (DNA replication initiation factor CDC45)
- CDC6 (AAA family ATPase CDC6)
- CDC7 (serine/threonine protein kinase CDC7)
- DPB2 (DNA polymerase epsilon noncatalytic subunit)
- MCM10 (Mcm10p)
- MCM2 (MCM DNA helicase complex subunit MCM2)
- MCM3 (MCM DNA helicase complex subunit MCM3)
- MCM4 (MCM DNA helicase complex subunit MCM4)
- MCM5 (MCM DNA helicase complex subunit MCM5)
- MCM6 (MCM DNA helicase complex subunit MCM6)
- MCM7 (DNA replication licensing factor MCM7)
- ORC2 (origin recognition complex subunit 2)
- POL1 (DNA-directed DNA polymerase alpha catalytic subunit POL1)
- POL12 (DNA-directed DNA polymerase alpha subunit POL12)
- POL2 (DNA polymerase epsilon catalytic subunit)
- POL3 (DNA-directed DNA polymerase delta POL3)
- POL30 (proliferating cell nuclear antigen)
- POL31 (DNA-directed DNA polymerase delta subunit POL31)
- PRI1 (DNA primase subunit PRI1)
- PRI2 (DNA primase subunit PRI2)
- RFA1 (replication factor A subunit protein RFA1)
- RFA2 (Rfa2p)
- RFC1 (replication factor C subunit 1)
- RFC2 (replication factor C subunit 2)
- RFC3 (replication factor C subunit 3)
- RFC4 (replication factor C subunit 4)
- RFC5 (replication factor C subunit 5)
- RPL40A (ubiquitin-60S ribosomal protein eL40 RPL40A fusion protein)
- RPL40B (ubiquitin-60S ribosomal protein eL40 RPL40B fusion protein)
- TAH11 (Tah11p)
- UBI4 (ubiquitin)
